Structure: intracardial valve cell
Species: Drosophila melanogaster
Database: Alliance of Genome Resources curated wild-type expression
Description: A specialized cardiomyocyte that forms a valve inside the dorsal vessel. There are two of these cells per valve. They have large intracellular vesicles that occupy most of their volume, a high number of mitochondria, and a network-like arrangement of myofilaments (Lehmacher et al., 2012; Rotstein and Paululat, 2016).
Identifier: FBbt:00058285
Parent terms: is a cardial cell; part of intracardial valve
Child terms with annotated genes: adult intracardial valve cell (1)

Genes expressed here (1):
- tup (tailup): (third instar larval stage, immunohistochemistry) PMID:36546531; (third instar larval stage, in situ reporter) PMID:36546531
